Disease: Asperger syndrome
Species: Xenopus tropicalis
Database: Alliance of Genome Resources disease annotations
Description: An autism spectrum disorder that is characterized by significant difficulties in social interaction, along with restricted and repetitive patterns of behavior and interests. It differs from other autism spectrum disorders by its relative preservation of linguistic and cognitive development.
Identifier: DOID:0050432
Synonyms: Asperger's disease; Asperger's diseases; Asperger's disorder; Asperger's syndrome; Asperger disease; Asperger disorder
Parent terms: is a autism spectrum disorder; is a syndrome
Evidence codes: IEA electronic annotation

Associated genes (1):
- slc25a12 (solute carrier family 25 member 12): implicated via orthology, IEA based on SLC25A12 (Hsa)
